Organism: Homo sapiens
Source: Enrichr library ClinVar 2025
Set type: genes associated with a disease
Resource: https://www.ncbi.nlm.nih.gov/clinvar/

Genes (35):
- IARS2 (isoleucyl-tRNA synthetase 2, mitochondrial)
- NDUFS3 (NADH:ubiquinone oxidoreductase core subunit S3)
- SCO1 (synthesis of cytochrome C oxidase 1)
- NDUFS7 (NADH:ubiquinone oxidoreductase core subunit S7)
- SERAC1 (serine active site containing 1)
- NDUFS8 (NADH:ubiquinone oxidoreductase core subunit S8)
- NDUFS4 (NADH:ubiquinone oxidoreductase subunit S4)
- NDUFA12 (NADH:ubiquinone oxidoreductase subunit A12)
- TCIRG1 (T cell immune regulator 1, ATPase H+ transporting V0 subunit a3)
- NDUFA9 (NADH:ubiquinone oxidoreductase subunit A9)
- ECHS1 (enoyl-CoA hydratase, short chain 1)
- FBXL4 (F-box and leucine rich repeat protein 4)
- COQ9 (coenzyme Q9)
- MTFMT (mitochondrial methionyl-tRNA formyltransferase)
- NDUFS1 (NADH:ubiquinone oxidoreductase core subunit S1)
- COX15 (cytochrome c oxidase assembly factor COX15)
- SDHA (succinate dehydrogenase complex flavoprotein subunit A)
- FOXRED1 (FAD dependent oxidoreductase domain containing 1)
- ATP5PO (ATP synthase peripheral stalk subunit OSCP)
- ERCC8 (ERCC excision repair 8, CSA ubiquitin ligase complex subunit)
- SURF1 (SURF1 cytochrome c oxidase assembly factor)
- LRPPRC (leucine rich pentatricopeptide repeat containing)
- NDUFA10 (NADH:ubiquinone oxidoreductase subunit A10)
- NDUFV1 (NADH:ubiquinone oxidoreductase core subunit V1)
- FASTKD2 (FASTK mitochondrial RNA regulator 2)
- NDUFAF5 (NADH:ubiquinone oxidoreductase complex assembly factor 5)
- FARS2 (phenylalanyl-tRNA synthetase 2, mitochondrial)
- TPK1 (thiamin pyrophosphokinase 1)
- NDUFAF6 (NADH:ubiquinone oxidoreductase complex assembly factor 6)
- BCS1L (BCS1 ubiquinol-cytochrome c reductase complex chaperone)
- COX10 (cytochrome c oxidase assembly factor heme A:farnesyltransferase COX10)
- LDHD (lactate dehydrogenase D)
- GAMT (guanidinoacetate N-methyltransferase)
- NDUFAF2 (NADH:ubiquinone oxidoreductase complex assembly factor 2)
- LAMB1 (laminin subunit beta 1)

Gene set: LEIGH SYNDROME
